Organism: Macaca mulatta
Source: Gene Ontology annotations
Aspect: molecular function
Evidence codes: IEA electronic annotation

Genes annotated directly: enables, IEA (6):
SLC35A5 SLC35A3 SLC35A4 SLC35A2 SLC35A1 SLC35D1

Further genes annotated to more specific terms (5):
SLC35D2 SLC35G6 SLC35D4 SLC35B4 SLC35D3

GO term: pyrimidine nucleotide-sugar transmembrane transporter activity
Enables the transfer of a pyrimidine nucleotide-sugar from one side of a membrane to the other. Pyrimidine nucleotide-sugars are pyrimidine nucleotides in glycosidic linkage with a monosaccharide or monosaccharide derivative.
Identifier: GO:0015165
Parent terms: is a nucleotide-sugar transmembrane transporter activity
Child terms with annotated genes: CMP-N-acetylneuraminate transmembrane transporter activity (1); UDP-galactose transmembrane transporter activity (2); UDP-glucose transmembrane transporter activity (1); UDP-glucuronate transmembrane transporter activity (2); UDP-N-acetylglucosamine transmembrane transporter activity (5); UDP-N-acetylgalactosamine transmembrane transporter activity (2); UDP-xylose transmembrane transporter activity (1)
